# sulfaphenazole

Organism: Homo sapiens
Source: DSigDB
Evidence: approved drug, PubChem bioassay activity

Targets (6):
- CYP1A2 (cytochrome P450 family 1 subfamily A member 2)
- CYP2C19 (cytochrome P450 family 2 subfamily C member 19)
- CYP2C9 (cytochrome P450 family 2 subfamily C member 9): Potency 0.0501 uM; IC50 0.2 uM; IC50 0.25 uM; IC50 0.318 uM
- CYP2D6 (cytochrome P450 family 2 subfamily D member 6 (gene/pseudogene))
- CYP3A4 (cytochrome P450 family 3 subfamily A member 4): Potency 0.1259 uM; Potency 3.1623 uM; Potency 7.9433 uM
- NFKB1 (nuclear factor kappa B subunit 1): Potency 7.0795 uM
